Organism: Homo sapiens
Source: miEAA, Cellular miRNAome Highly expressed mature

microRNAs (14):
hsa-let-7a-5p, hsa-let-7b-5p, hsa-let-7f-5p, hsa-miR-100-5p, hsa-miR-125b-5p, hsa-miR-143-3p, hsa-miR-199a-3p, hsa-miR-199a-5p, hsa-miR-21-5p, hsa-miR-22-3p, hsa-miR-24-3p, hsa-miR-26a-5p, hsa-miR-27a-3p, hsa-miR-29a-3p

microRNA set: Highly expressed in Fibroblast foreskin
